# glutamine-tRNA ligase activity

Organism: Danio rerio
Source: Gene Ontology annotations
Aspect: molecular function
Evidence codes: IEA electronic annotation

Catalysis of the reaction: ATP + L-glutamine + tRNA(Gln) = AMP + diphosphate + L-glutaminyl-tRNA(Gln).

Genes annotated directly (1):
- qars1 (glutaminyl-tRNA synthetase 1): enables, IEA

Identifier: GO:0004819
Synonyms: glutaminyl-tRNA synthetase activity
Parent terms: is a aminoacyl-tRNA ligase activity
